microRNA set: Zmym3
Species: Mus musculus
Database: miEAA, miRTarBase mature

microRNAs (1):
- mmu-miR-24-3p
